Compounds and their targets, Probes & Drugs
Organism: Homo sapiens

PD005459: BACE1 (biochemical pActivity 4.03)
PD005096: BACE1 (biochemical pActivity 4.07)
PD005366: BACE1 (biochemical pActivity 4.4)
PD005423: BACE1 (biochemical pActivity 4.6)
Dexepicatechin: BACE1 (biochemical pActivity 4.6); PTGS1 (biochemical pActivity 4.89)
PD005658: BACE1 (biochemical pActivity 4.62)
BYAKANGELICIN: BACE1 (biochemical pActivity 4.73); AMPC (biochemical pActivity 6.25); KDM4E (biochemical pActivity 4.4)
Pteroside B: BACE1 (biochemical pActivity 4.75); ACHE (biochemical pActivity 5.59)
PD241356: BACE1 (biochemical pActivity 4.77); ACHE (biochemical pActivity 5.43)
TRIPHLOROETHOL A: BACE1 (biochemical pActivity 4.92)
KUWANON A: BACE1 (biochemical pActivity 4.97; cellular pActivity 5.28); REP (cellular pActivity 4.45)
PD005271: BACE1 (biochemical pActivity 5.04)
(2S)-2'-Methoxykurarinone: BACE1 (biochemical pActivity 5.07)
PD183177: BACE1 (biochemical pActivity 5.11); REP (biochemical pActivity 4.54)
DIOXINODEHYDROECKOL: BACE1 (biochemical pActivity 5.18)
SEW06622: BACE1 (biochemical pActivity 5.2)
LEACHIANONE A: BACE1 (biochemical pActivity 5.24)
PD241771: BACE1 (biochemical pActivity 5.28); BCHE (biochemical pActivity 5.14); ACHE (biochemical pActivity 5.66)
Eugeniin: BACE1 (biochemical pActivity 5.34); SQLE (biochemical pActivity 5.8)
PD005270: BACE1 (biochemical pActivity 5.38)
PD005770: BACE1 (biochemical pActivity 5.43); CTSD (biochemical pActivity 4.22)
PD015767: BACE1 (biochemical pActivity 5.54)
Moslosooflavone: BACE1 (biochemical pActivity 5.54); ACHE (biochemical pActivity 5.61); PLK1 (biochemical pActivity 4.99)
WAY-652967: BACE1 (biochemical pActivity 5.54); ACHE (biochemical pActivity 5.77); BCHE (biochemical pActivity 4.92)
KUSHENOL A: BACE1 (biochemical pActivity 5.55)
SOTETSUFLAVONE: BACE1 (biochemical pActivity 5.8)
US9353089, 135: BACE1 (biochemical pActivity 6.03); PMII (biochemical pActivity 6.0)
PD004567: BACE1 (biochemical pActivity 6.05)
PD006116: BACE1 (biochemical pActivity 6.23)
GALLOCATECHIN GALLATE: BACE1 (biochemical pActivity 6.26); DYRK1A (biochemical pActivity 6.82)
US9353089, 327: BACE1 (biochemical pActivity 6.56); PMII (biochemical pActivity 6.62)
PD004932: BACE1 (biochemical pActivity 6.5; cellular pActivity 6.08)
US9353089, 330: BACE1 (biochemical pActivity 6.78; cellular pActivity 5.8); BACE2 (biochemical pActivity 8.11); PMII (biochemical pActivity 6.12)
PD129827: BACE1 (biochemical pActivity 6.96)
PD083712: BACE1 (biochemical pActivity 7.07); CTSD (biochemical pActivity 5.51)
PD005111: BACE1 (biochemical pActivity 7.1; cellular pActivity 6.33)
PD129819: BACE1 (biochemical pActivity 7.26; cellular pActivity 6.26); CTSD (biochemical pActivity 6.38)
PD129829: BACE1 (biochemical pActivity 7.57; cellular pActivity 8.15)
AZD-3839: BACE1 (biochemical pActivity 7.59; cellular pActivity 7.78); BACE2 (biochemical pActivity 7.74); KCNH2 (cellular pActivity 5.32)
MMI-175: BACE1 (biochemical pActivity 7.6); BACE2 (biochemical pActivity 8.35)
